# P-TEFb complex

Organism: Homo sapiens
Source: Enrichr library Jensen COMPARTMENTS
Set type: proteins located in a subcellular compartment
Resource: http://compartments.jensenlab.org/

Genes (145):
AEN, AFF1, AFF2, AFF3, AFF4, AIRE, APOBEC3C, ASCC3, ASH1L, BCL11B, BICRA, BRD2, BRD3, BRD4, BRDT, CAMK1D, CCNH, CCNK, CCNT1, CCNT2, CD4, CDC73, CDK12, CDK13, CDK2,
CDK7, CDK8, CDK9, CIITA, CSTF1, CTDP1, DEFA1, DEFA1B, DOT1L, ELL2, ELL3, EP300, FBXO11, FBXO3, FOS, GART, GATA1, GPN1, GRN, GTF2B, GTF2F1, GTF2F2, H2BC21, H4C1, H4C11,
H4C12, H4C13, H4C14, H4C15, H4C16, H4C2, H4C3, H4C4, H4C5, H4C6, H4C8, H4C9, HEXIM1, HEXIM2, HIC2, HNRNPA1, HSA-MIR-34A-5P, HSPA14, HSPA4, HTATSF1, IKZF1, ILF3, IWS1, JAG2, JMJD6,
KAT2B, KAT8, KMT2A, LARP7, LDB1, LDB2, LMO2, MC5R, MDFI, MDFIC, MED23, MED26, MEPCE, MLLT1, MLLT10, MLLT3, MYC, MYOD1, NELFA, NELFE, NPM1, NR3C1, NSD3, NUFIP1, PCF11,
PCLAF, POLR2A, POLR2M, PPM1A, PPM1B, PPM1G, PPP1R10, PRDM14, RBM23, RBM8A, RBPJ, RELA, RN7SK, RNF20, SETD7, SKP2, SNORD12C, SNORD30, SNORD31, SNW1, SP3, SRGN, SRSF1, SSU72, SUPT4H1,
SUPT5H, SUPT6H, TAF7, TBP, TCEA1, TCEA2, TCEA3, TEF, TNF, TOX3, TP53, TRDMT1, TRH, TRIM22, TRIM28, TRRAP, WDR82, XRN2, ZNF512, ZNF639
